Organism: Rattus norvegicus
Source: Gene Ontology annotations
Aspect: molecular function
Evidence codes: IEA electronic annotation; IPI physical interaction; ISO sequence orthology

Genes annotated directly (6):
- Nherf1 (NHERF family PDZ scaffold protein 1): enables, ISO
- Calm2 (calmodulin 2): enables, IPI with Grm4 PMID:21855531; IPI with Grm7 PMID:21855531; IEA
- AABR07013776.1: enables, IEA
- Calm1 (calmodulin 1): enables, IPI with Grm4 PMID:21855531; IPI with Grm7 PMID:21855531; IEA
- Calm3 (calmodulin 3): enables, IPI with Grm4 PMID:21855531; IPI with Grm7 PMID:21855531; IEA
- Cabp1 (calcium binding protein 1): enables, IPI with Grm4 PMID:21855531; IPI with Grm7 PMID:21855531

GO term: type 3 metabotropic glutamate receptor binding
Binding to a type 3 metabotropic glutamate receptor.
Identifier: GO:0031800
Parent terms: is a G protein-coupled glutamate receptor binding
